Organism: Homo sapiens
Source: Harmonizome dataset DGIdb Drug Targets 2026
Set type: drug
Association: protein-drug associations by data aggregation and curation
Measurement: association by data aggregation

Genes (18):
PDE3A, PDE3B, PDE4B, THRB, HIF1A, ALOX15, PLK1, USP1, POLI, KDM4E, ALDH1A1, HSD17B10, MAPT, CYP2C19, VDR, CYP1A2, EHMT2, CYP3A4

Gene set: INAMRINONE
Link: https://dgidb.org/results?searchType=drug&searchTerms=INAMRINONE
